Gene set: MP_ABSENT_AMNIOTIC_CAVITY
Species: Mus musculus
Database: MSigDB 2026.2.Mm, Mammalian Phenotype Ontology
Description: absence of the closed space between the embryo and the amnion which contains the amniotic fluid and is formed by the fusion of the parts of the anterior and posterior amniotic folds
Exact source: MP:0012142

Members (6):
- Exoc4 (exocyst complex component 4)
- Exosc1 (exosome component 1)
- Nr5a2 (nuclear receptor subfamily 5, group A, member 2)
- Rab10 (RAB10, member RAS oncogene family)
- Rad51 (RAD51 recombinase)
- Trim59 (tripartite motif-containing 59)
